PHF8
Homo sapiens, Harmonizome dataset Pathway Commons Protein-Protein Interactions

PHD finger protein 8. The protein encoded by this gene is a histone lysine demethylase that preferentially acts on histones in the monomethyl or dimethyl states. The encoded protein requires Fe(2+) ion, 2-oxoglutarate, and oxygen for its catalytic activity. Defects in this gene are a cause of mental retardation syndromic X-linked Siderius type (MRXSSD). Four transcript variants encoding different isoforms have been found for this gene. [provided by RefSeq, May 2010] (NCBI Entrez Gene Database, 23133)

Link: http://www.ncbi.nlm.nih.gov/gene/23133
Set type: interacting protein
Association: protein-protein associations from low-throughput or high-throughput protein-protein interaction data
Measurement: association by data aggregation

Genes (60):
NCOR2, SUMO1, TBP, KDM5A, TAF2, H3C2, POLR2C, ING1, RBPJ, CDK1, CDC20, SETD1A, CDC26, ASH2L, TAF5, APP, ANAPC1, HCFC1, CDC16, ZNF711, MAML1, H3-4, TAF11, ANAPC7, WDR5,
TAF6, TAF3, ANAPC5, CHD1, RPAP1, POLR2A, NOTCH1, TAF8, H3C15, CDC27, CDC23, UBC, TAF9, E2F1, TAF1, BPTF, UHRF2, TAF12, TAF9B, ANAPC4, RARA, TAF13, ING2, KMT5A, H4C6,
TAF10, TAF4B, TAF7, TAF4, ANAPC2, SUMO2, CHEK1, FZR1, TAF1B, CCNB1
